# Mafg (Maf bZIP transcription factor G)

Organism: Mus musculus
Source: TFLink, small-scale evidence

Targets (3):
- Nqo1 (NAD(P)H dehydrogenase, quinone 1): chromatin immunoprecipitation assay, inferred by curator [GTRD, TRRUST]; PMID 16785233, 29087512, 27924024
- Nfe2l1 (nuclear factor, erythroid derived 2,-like 1): chromatin immunoprecipitation assay, inferred by curator [GTRD, TRRUST]; PMID 29087512, 27924024, 11025215
- Nrf1 (nuclear respiratory factor 1): inferred by curator [TRRUST]; PMID 29087512, 11025215
